Organism: Caenorhabditis elegans
Source: Alliance of Genome Resources disease annotations
Evidence codes: IEA electronic annotation

Associated genes (1):
- W08F4.3 (Sigma non-opioid intracellular receptor 1): implicated via orthology, IEA based on SIGMAR1 (Hsa)

Disease: autosomal recessive distal hereditary motor neuronopathy 2
A spinal muscular atrophy characterized by autosomal recessive inheritance of distal muscle weakness and muscle wasting primarily affecting the upper and lower limbswith onset typically in the first decade of life that has material basis in homozygous mutation in the SIGMAR1 gene on chromosome 9p13.
Identifier: DOID:0111065
Synonyms: autosomal recessive distal spinal muscular atrophy 2; dHMNJ; distal hereditary motor neuronopathy, Jerash type; distal hereditary motor neuropathy, autosomal recessive 2; distal hereditary motor neuropathy, Jerash type; distal motor neuropathy, Jerash type
Parent terms: is a autosomal recessive distal hereditary motor neuronopathy
